microRNA set: Glt8d1
Species: Mus musculus
Database: miEAA, miRTarBase mature

microRNAs (8):
mmu-miR-1199-5p mmu-miR-323-5p mmu-miR-1969 mmu-miR-709 mmu-miR-876-5p mmu-miR-3089-5p mmu-miR-298-5p mmu-miR-1195
